Golgi Cisternae Pericentriolar Stack Reorganization
Homo sapiens, Harmonizome dataset Reactome Pathways 2024

Link: https://reactome.org/PathwayBrowser/#/R-HSA-162658
Set type: pathway
Association: protein-pathway associations from curated pathways
Measurement: association by literature curation

Genes (14):
- RAB1A (RAB1A, member RAS oncogene family)
- GOLGA2 (golgin A2)
- PLK1 (polo like kinase 1)
- RAB2A (RAB2A, member RAS oncogene family)
- BLZF1 (basic leucine zipper nuclear factor 1)
- RAB1B (RAB1B, member RAS oncogene family)
- CDK1 (cyclin dependent kinase 1)
- GORASP2 (golgi reassembly stacking protein 2)
- MAPK1 (mitogen-activated protein kinase 1)
- GORASP1 (golgi reassembly stacking protein 1)
- USO1 (USO1 vesicle transport factor)
- CCNB1 (cyclin B1)
- CCNB2 (cyclin B2)
- MAPK3 (mitogen-activated protein kinase 3)
